# MP_THICK_SKIN

Organism: Mus musculus
Source: MSigDB 2026.2.Mm, Mammalian Phenotype Ontology

greater thickness of the outer protective layer of the body

Members (50):
- Adamts10 (ADAM metallopeptidase with thrombospondin type 1 motif 10)
- Adamts17 (ADAM metallopeptidase with thrombospondin type 1 motif 17)
- Ahr (aryl-hydrocarbon receptor)
- Chrna2 (cholinergic receptor nicotinic alpha 2 subunit)
- Chsy3 (chondroitin sulfate synthase 3)
- Chuk (conserved helix-loop-helix ubiquitous kinase)
- Col1a1 (collagen, type I, alpha 1)
- Cpvl (carboxypeptidase, vitellogenic-like)
- Cst6 (cystatin E/M)
- Ctsl (cathepsin L)
- Dsg4 (desmoglein 4)
- Egfr (epidermal growth factor receptor)
- Ercc2 (excision repair cross-complementing rodent repair deficiency, complementation group 2)
- Errfi1 (ERBB receptor feedback inhibitor 1)
- Fbn1 (fibrillin 1)
- Gnptab (N-acetylglucosamine-1-phosphate transferase, alpha and beta subunits)
- Gsdma3 (gasdermin A3)
- Hmbox1 (homeobox containing 1)
- Hr (Hr, lysine demethylase and nuclear receptor corepressor)
- Htt (huntingtin)
- Idua (iduronidase, alpha-L)
- Inpp5j (inositol polyphosphate 5-phosphatase J)
- Jdp2 (Jun dimerization protein 2)
- Kcna5 (potassium voltage-gated channel, shaker-related subfamily, member 5)
- Krt16 (keratin 16)
- Krt86 (keratin 86)
- Krt9 (keratin 9)
- Krtap17-1 (keratin associated protein 17-1)
- Ldlr (low density lipoprotein receptor)
- Lgi3 (leucine-rich repeat LGI family, member 3)
- Lypd6 (LY6/PLAUR domain containing 6)
- Mir203 (microRNA 203)
- Mtmr11 (myotubularin related protein 11)
- Nfkbiz (nuclear factor of kappa light polypeptide gene enhancer in B cells inhibitor, zeta)
- Nhsl2 (NHS like 2)
- Ntf5 (neurotrophin 5)
- Pdcd6ip (programmed cell death 6 interacting protein)
- Pdik1l (PDLIM1 interacting kinase 1 like)
- Polr1b (polymerase (RNA) I polypeptide B)
- Ppfibp2 (PTPRF interacting protein, binding protein 2 (liprin beta 2))
- Ptp4a2 (protein tyrosine phosphatase 4a2)
- Rag1 (recombination activating 1)
- Relb (Relb proto-oncogene, NFKB subunit)
- Ripk4 (receptor-interacting serine-threonine kinase 4)
- Sepsecs (Sep (O-phosphoserine) tRNA:Sec (selenocysteine) tRNA synthase)
- Slc27a4 (solute carrier family 27 (fatty acid transporter), member 4)
- Sstr2 (somatostatin receptor 2)
- Taar8c (trace amine-associated receptor 8C)
- Tspan32 (tetraspanin 32)
- Uros (uroporphyrinogen III synthase)

Exact source: MP:0001200
